Organism: Homo sapiens
Source: ChEA3 tissue library, ovary
Content: genes co-expressed with the factor in samples of this tissue

Co-expressed genes (300):
DUSP5, MYEOV, SRXN1, LIF, MZT1P2, ZGLP1, CCM2L, FOXE1, TXNRD1, RP11-493L12.6, ATP5F1AP1, IGFN1, CLEC4E, NYAP1, RP11-155G14.5, PPP2R5B, SH2B3, AC007325.2, IGFBP1, FUT4, TFE3, INPP1, CELA3A, ICAM3, RAB11FIP5,
MAFG, PADI1, NPM1P47, IL38, SLCO4A1, CLDN2, ADORA2B, GPAT3, PTPN9, GSTA8P, RP11-5A19.5, BBC3, CYB5R3, FAM107B, GS1-259H13.13, NKX2-4, RBCK1, TNIP1, CATSPER1, TRGV7, RPL38P4, RAP2CP1, ICAM5, ARL2BP, OSGIN1,
STX3, IFNL3, TINAGL1, NEURL1, NPIPA2, MTCL1, TRNP1, NFKB2, TRIM74, PRODH, GTF2IP23, CHST7, RTN4, IL31RA, PATL1, RAC1, MYO1B, BAIAP2L2, UBE2Z, FEZF2, RP11-529F4.1, SCML2P2, ZDHHC7, PACSIN2, NEURL3,
GNA12, CSF1, TPRA1, ITGB3, RP11-309L24.4, TRAM2, DNMBP, AC010547.9, GCLC, MAP1LC3B, EEF1E1P1, ASAP1, HCG4B, PROSER2, UPK3BP1, GDF15, HBEGF, RP11-835E18.4, HAS3, GNAI1, ABCC3, NAT9, RP11-497K15.1, NFE2L3, PFKFB3,
CYP2F2P, PRKCA, CNOT11, AC008069.2, ECE1, RP11-96C23.12, CRYM, AMIGO2, RP11-356M20.1, MNMIP1, TRIM16L, VAT1, RCC2P1, IFNL1, GAL3ST1, UBE2FP1, IER3, AHRR, AC009502.1, VCF1, USP14, GPAT4, ISM2, PSME3, RP11-740N7.4,
DUSP5P1, GARS1, AP2B1, AC098828.3, SHB, KLHDC7A, FERP1, CITED2, PANX2, PFKP, MARVELD1, COTL1, RP11-443P15.2, PPP1R2P1, NKAIN1, GCLM, NPIPA3, FLYWCH1, SACK1G, MTND4P19, MCTS2, ENO2, ACE2, ADIPOR2, INSIG2,
CXCL5, CORO6, AC254788.1, STK39, TBC1D3L, C11orf68, FTH1, NPAS2, PRNP, MAP2K1, ACADVL, GRB14, SRP68, HPRT1, EIF4EBP1, RP11-521C10.1, SULT1C2, RP11-686D22.3, DRAP1, FKBP1A, PTX3, BNIP3, NFATC2IP, WSB1, GALNT18,
CTD-2235C13.1, ITPRID2, IGFBP6, RALB, TOX2, PCBP1, YKT6, AVPI1, TGFA, SERTAD2, GUCY2EP, LOXL2, RP11-104G3.2, IFI35, TMEM37, SLC7A5, SEMA7A, FN3KRP, ITGA2, PIP5KL1, GTPBP2, PGRMC2, SQSTM1, SYTL3, PPAN-P2RY11,
USP13, WBP2, TTC7A, SLBP, SMOX, RP11-813N20.2, AC006449.1, AC006449.2, AL031664.1, HMOX1, KCNJ16, OXSR1, OCRL, IFNB1, TNFRSF11B, EXT1, HMGA1, IGLV5-52, DHX33, RP11-49I11.3, RP11-359E7.3, ADM, CTD-2010I16.1, H1-0, HEBP1,
AK3P3, NFE2L1, SLC41A1, HMX1, USP10, ACSL4, PTP4A2P1, SLC7A1, PAK2, HCG4P11, GGNBP2, DHCR7, ZDHHC9, KNDC1, MAP4K4, TMEM200A, SLC25A28, OSMR, FOSL1, TMEFF1, MT-CO1, CETN4P, SLC6A6, CMAS, CDCP1,
PFN1P6, ELOCP19, SPAG9, RP11-455B2.9, ZMIZ2, GDA, MAP7D1, F3, RP11-643G16.3, C8orf58, C17orf100, IFNL2, TRIM55, HGS, ZNRF2P1, GYS1, FHOD3, AC093838.4, NSFL1C, FAM3C2P, SGPP1, AKR1C1, NPPA, TVP23C-CDRT4, DENND5A,
RP3-403A15.5, SLC17A3, RP11-544O24.2, TEX261, KCTD10, AC004383.3, AATF, MT-ND4, SRSF5, ATOSB, SLC39A14, PAIP2, BCAR1, MNX1, DKK3, DNMT3B, IGF2BP2, RP11-242D8.3, HMGN2P3, SLC36A4, FUBP3, PIP4P1, GPR15, RP11-550C4.4, UPP1

Transcription factor: SMAD3 (SMAD family member 3)
